Compounds and their targets, DGIdb
Organism: Homo sapiens
Each line gives the genes, then the name.

ADORA1 (inhibitor; GuideToPharmacology); ADORA2B (inhibitor; GuideToPharmacology); ADORA2A (inhibitor; ChEMBL, GuideToPharmacology, TTD) -> IMARADENANT
ADORA1 (inhibitor; GuideToPharmacology); PDE7A (DTC); CYP3A4 (DTC) -> 3-ISOBUTYL-1-METHYL-7H-XANTHINE
ADORA1 (modulator; ChEMBL, TdgClinicalTrial) -> T-62
ADORA1 (modulator; GuideToPharmacology) -> VPC171
ADORA1 (modulator; GuideToPharmacology) -> PD81723
ADORA2A (TTD) -> OPA-6566
ADORA2A (TTD) -> UK-432097
ADORA2A (TTD) -> GW-328267
ADORA2A (agonist; ChEMBL); ADORA1 (agonist; ChEMBL) -> AMP579
ADORA2A (agonist; ChEMBL, GuideToPharmacology) -> UK-432,097
ADORA2A (agonist; ChEMBL, GuideToPharmacology, TTD); ADORA1 (agonist; GuideToPharmacology); ADORA3 (agonist; GuideToPharmacology) -> APADENOSON
ADORA2A (agonist; ChEMBL, TTD) -> EVODENOSON
ADORA2A (agonist; ChEMBL, TTD) -> SONEDENOSON
ADORA2A (agonist; ChEMBL, TdgClinicalTrial) -> BVT.115959
ADORA2A (agonist; GuideToPharmacology) -> [3H]CGS 21680
ADORA2A (agonist; GuideToPharmacology) -> CV-1674
ADORA2A (agonist; GuideToPharmacology) -> METRIFUDIL
ADORA2A (agonist; GuideToPharmacology) -> COMPOUND 4G [PMID: 22220592]
ADORA2A (agonist; GuideToPharmacology) -> GR79236
ADORA2A (agonist; GuideToPharmacology) -> CGS 24012
ADORA2A (agonist; GuideToPharmacology); ADORA1 (agonist; GuideToPharmacology); ADORA3 (agonist; GuideToPharmacology) -> PENECA
ADORA2A (agonist; GuideToPharmacology); ADORA3 (agonist; GuideToPharmacology); ADORA1 (agonist; GuideToPharmacology) -> (R,S)-PHPNECA
ADORA2A (agonist; GuideToPharmacology); ADORA3 (agonist; GuideToPharmacology); ADORA2B (agonist; GuideToPharmacology) -> N(6)-CYCLOHEXYLADENOSINE
ADORA2A (agonist; GuideToPharmacology); ATAD5 (DTC) -> CV-1808
ADORA2A (inhibitor; ChEMBL, GuideToPharmacology, TTD) -> PBF-509
ADORA2A (inhibitor; ChEMBL, GuideToPharmacology, TTD) -> CIFORADENANT
ADORA2A (inhibitor; ChEMBL, GuideToPharmacology, TTD); ADORA2B (inhibitor; ChEMBL, TTD) -> ETRUMADENANT
ADORA2A (inhibitor; ChEMBL, GuideToPharmacology, TTD, TdgClinicalTrial) -> TOZADENANT
ADORA2A (inhibitor; GuideToPharmacology) -> MRS1086
ADORA2A (inhibitor; GuideToPharmacology) -> KF 17837S
ADORA2A (inhibitor; GuideToPharmacology) -> MRS923
ADORA2A (inhibitor; GuideToPharmacology) -> MRS1132
ADORA2A (inhibitor; GuideToPharmacology) -> MRS1084
ADORA2A (inhibitor; GuideToPharmacology) -> MRS1066
ADORA2A (inhibitor; GuideToPharmacology) -> MRS1065
ADORA2A (inhibitor; GuideToPharmacology); ADORA2B (inhibitor; GuideToPharmacology) -> [3H]ZM 241385
ADORA2A (inhibitor; GuideToPharmacology); ADORA2B (inhibitor; GuideToPharmacology); ADORA3 (inhibitor; GuideToPharmacology) -> PSB36
ADORA2A (inhibitor; GuideToPharmacology); ADORA3 (inhibitor; GuideToPharmacology); ADORA1 (inhibitor; GuideToPharmacology) -> LUF7602
ADORA2A (inhibitor; GuideToPharmacology); ADORA3 (inhibitor; GuideToPharmacology); CYP3A4 (DTC) -> VISNAGIN
ADORA2B (TTD) -> XANTHINE
